Compound: zonisamide
Species: Homo sapiens
Database: DSigDB
Evidence: PubChem bioassay activity

Targets (1):
- APAF1 (apoptotic peptidase activating factor 1)
